GO term: transcription elongation by mitochondrial RNA polymerase
Species: Sus scrofa
Database: Gene Ontology annotations
Description: The extension of an RNA molecule after transcription initiation and promoter clearance at mitochondrial promoter by the addition of ribonucleotides catalyzed by a mitchondrial RNA polymerase.
Identifier: GO:0006392
Synonyms: RNA elongation from mitochondrial promoter; transcription elongation from mitochondrial promoter
Parent terms: is a mitochondrial RNA metabolic process; is a DNA-templated transcription elongation; part of mitochondrial transcription
Aspect: biological process
Evidence codes: IEA electronic annotation

Genes annotated directly (1):
- TEFM (transcription elongation factor, mitochondrial): involved in, IEA
